synaptic vesicle membrane organization
Rattus norvegicus, Gene Ontology annotations

A process that is carried out at the cellular level which results in the assembly, arrangement of constituent parts, or disassembly of the membrane surrounding a synaptic vesicle.

Identifier: GO:0048499
Synonyms: synaptic vesicle membrane organisation
Parent terms: is a membrane organization; part of endomembrane system organization
Child terms with annotated genes: synaptic vesicle fusion to presynaptic active zone membrane (13)
Aspect: biological process
Evidence codes: IBA biological aspect of ancestor; IEA electronic annotation; IMP mutant phenotype; ISO sequence orthology; ISS sequence or structural similarity

Genes annotated directly (7):
- Ap3b1 (adaptor related protein complex 3 subunit beta 1): acts upstream of or within, ISO | involved in, IEA
- Ap3b2 (adaptor related protein complex 3 subunit beta 2): acts upstream of or within, ISO | involved in, IEA
- Ap3d1 (adaptor related protein complex 3 subunit delta 1): acts upstream of or within, ISO | involved in, IBA
- Syngr1 (synaptogyrin 1): involved in, IMP PMID:15590695; IBA
- Syngr2 (synaptogyrin 2): involved in, IMP PMID:15590695; IBA
- Syngr3 (synaptogyrin 3): involved in, IBA
- Tor1a (torsin family 1, member A): involved in, ISS; IEA; ISO

Further genes annotated to more specific terms (13):
Prrt2 Snap23 Snap25 Snap29 Snap47 Snapin Stx11 Stx1b Stx2 Stxbp1 Syt1 Vamp1 Vamp2
